Organism: Rattus norvegicus
Source: miEAA, miRBase Seed family mature

microRNAs (1):
- rno-miR-741-3p

microRNA set: AAGAUGC
